autosomal dominant progressive external ophthalmoplegia with mitochondrial DNA deletions 2
Rattus norvegicus, Alliance of Genome Resources disease annotations

A chronic progressive external ophthalmoplegia that has material basis in heterozygous mutation in the SLC25A4 gene on chromosome 4q35.1.

Identifier: DOID:0111517
Synonyms: PEOA2; progressive external ophthalmoplegia, autosomal dominant 2
Parent terms: is a autosomal dominant disease; is a chronic progressive external ophthalmoplegia
Evidence codes: IEA electronic annotation

Associated genes (5):
- Slc25a5-ps9 (solute carrier family 25 member 5, pseudogene 9): implicated via orthology, IEA based on PET9 (Sce)
- Slc25a5 (solute carrier family 25 member 5): implicated via orthology, IEA based on PET9 (Sce)
- Slc25a4 (solute carrier family 25 member 4): implicated via orthology, IEA based on PET9 (Sce), SLC25A4 (Hsa)
- Slc25a31 (solute carrier family 25 member 31): implicated via orthology, IEA based on PET9 (Sce)
- Slc25a5-ps11 (solute carrier family 25 member 5, pseudogene 11): implicated via orthology, IEA based on PET9 (Sce)
